Organism: Mus musculus
Source: miEAA, GO Annotations mature

microRNAs (1):
mmu-miR-142a-3p

microRNA set: regulation of synaptic transmission, glutamatergic (GO:0051966)
